Organism: Arabidopsis thaliana
Source: Gene Ontology annotations
Aspect: biological process
Evidence codes: IEA electronic annotation; IMP mutant phenotype

Genes annotated directly (8):
- CSI1 (binding protein): involved in, IMP PMID:20616083; IMP PMID:23623553
- RIC1 (ROP-interactive CRIB motif-containing protein 1): acts upstream of or within, IMP PMID:15766531
- RIC4 (ROP-interactive CRIB motif-containing protein 4): acts upstream of or within, IMP PMID:15766531
- COB (COBRA-like extracellular glycosyl-phosphatidyl inositol-anchored protein family): acts upstream of or within, IMP PMID:15849274 | involved in, IEA
- KOB1 (elongation defective 1 protein / ELD1 protein): involved in, IMP PMID:12215501
- PRL1 (pleiotropic regulatory locus 1): involved in, IMP PMID:38227494
- FRA1 (P-loop containing nucleoside triphosphate hydrolases superfamily protein): acts upstream of or within, IMP PMID:12468730
- COBL2 (COBRA-like protein 2 precursor): acts upstream of or within, IMP PMID:25583925 | involved in, IEA

Genes annotated directly: involved in, IEA (4):
- COBL1 (COBRA-like protein 1 precursor)
- COBL5 (COBRA-like protein 5 precursor)
- COBL6 (COBRA-like protein 6 precursor)
- IRX6 (COBRA-like extracellular glycosyl-phosphatidyl inositol-anchored protein family)

GO term: cellulose microfibril organization
A process that is carried out at the cellular level which results in the assembly, arrangement of constituent parts, or disassembly of a cellulose microfibril, any of the cellulose structures laid down in orthogonal layers in a plant cell wall.
Identifier: GO:0010215
Synonyms: cellulose microfibril organisation
Parent terms: is a extracellular matrix organization; part of plant-type cell wall assembly
